# DLX2 (distal-less homeobox 2)

Organism: Homo sapiens
Source: ChEA3 tissue library, fibroblast
Content: genes co-expressed with the factor in samples of this tissue

Co-expressed genes (300):
DLX1 ADGRB3 ATRNL1 SLC4A10 CYFIP2 KIF5C DUSP26 NCAM2 SNAP91 RARB TTBK1 GPC5 LRP1B GRIA2 BRINP1 DCLK1 KRTAP5-2 MAP3K10 PODXL2 SCAMP5 OLFM3 SNAP25 THSD7A R3HDM2P1 SLC23A2
CNTN1 DUSP8 EGF GPRIN3 CRY2 FOXK1 ADGRB2 TRIL CPNE4 GRM5 CLCN4 CHST11 PCSK1N APBB1 DLG2 RIMBP2 MYT1L CAMK4 MTCL3 PTH RRAGD CACNA1I ATP6V0E2 AC012078.2 CSRNP3
OR7K1P BRINP3 BRINP2 SCRT1 KIDINS220 NRSN1 SUSD4 ITM2A NBL1 NCAM1 TRIM9 KBTBD11 NBEA SLC22A17 NRXN2 BRSK1 HERC1 TMOD2 FAT3 COL25A1 CLASP2 NCOA1 PIK3R1 MYH15 CYP26A1
DOCK3 TMEM100 MEI4 STMN4 PSD FOXO6 CPE DTX3 POU2AF3 NSG2 UBC KIF1A ABCD2 AEN SYP HS6ST3 LMO1 ENHO SPTBN1 BCL2L1 EFNA3 PNOC KRTAP5-1 SBF2 SCARA5
XPR1 SIAH3 RUFY3 SLAIN1 NCDN CCNL2P1 SLC7A14 ROBO1 LMTK3 ASCL5 PEG10 SLC8A3 INSYN1 RP11-3L10.2 TUB NAP1L2 HLF RELL2 ADGRL1 ATP2B3 ITPR1 HAND2 ASTN1 RIMS1 KIF1B
ZFAT IGFBP2 GTPBP1 LMTK2 SRGAP3 CEP85L LRRC4B PRSS12 CDK5R2 PITPNM1 DYNC1I1 BIRC6 AC009014.3 SYT1 ZNF609 FAM171A2 IRF2BP1 GOLGA2P7 CA11 GAP43 IGF1 DDX24 KIAA0513 SEPTIN3 CDS2
CPLX1 PPP2R1A CALM3 CCSER1 FBXO21 SBF1 CSN1S1 OXCT1 APC SYNE1 RAB3A PPM1L FBXW7 KCNJ4 PPFIA2 GPR149 ATP6V0A1 ZDHHC11B PCDHAC1 KALRN HR CNTN5 MATR3 OGDHL RXFP3
GDF11 ATP8A1 NRXN1 NME8 ASPNAT PCLO BEGAIN LNX1 FZD1 ANK2 MAP2 ATP6V1G2 ZNF385D CDKN1C DCLK2 LRFN2 ZNF776 FRZB ZNF274 FBXL21P DNM3 FBXL5 HSPA4L HOXA9 OR11M1P
FKBP8 COX6A1 CDH20 UBR5 SMIM10L2B PPP1R1B MGAT4C TET2 RABEP1 POU2AF2 ABHD8 PPARGC1A SCD5 BLTP1 NR1D1 PLEKHH3 SPTAN1 BRSK2 CDR1 AMBN BMF CTNNB1 PPP2R2B RAPGEF4 TMEM229B
THRA SYT11 APBA1 KRTAP8-1 GSR HIVEP2 VPS41 AVL9 HECTD4 RALYL VPS13D EXOC4 NGRN ATP9A MGA LNPEP RALGAPA1 HSD17B2 RAP1GAP SPAG6 KDM5B PLCXD2 LIN7A VOPP1 DHRS3
PCDH15 PDE3A ADCY1 SPG11 CLTC SECISBP2L REV3L PCP4L1 AKAP8L SCAF8 NELL2 TXLNB PKIA SFPQ SCN2A ATF4 STXBP6 SCG2 HLA-B CALB2 CLPB PPP1R37 ZC3H6 PPEF2 ZNF91
AMBRA1 LRP3 RANBP3L RORA CBX6 TCEAL2 TIAM1 FAM53B SF3B1 SNPH RMND5A KDM5C ZFR GET3 CELF1 RLIM RGPD5 DICER1 CHD5 CHD8 DIPK1B BBC3 FAM131B EEF1A2 RRM2B
